# brain capillary endothelial cell line

Organism: Homo sapiens
Source: Harmonizome dataset TISSUES Text-mining Tissue Protein Expression Evidence Scores
Set type: tissue
Association: protein-tissue associations from automated text-mining of biomedical literature
Measurement: association by text-mining

Genes (51):
BEND3 FES CSDC2 SLC22A5 SLC22A8 FGF2 SLC8A2 CDH5 FRS2 TAPBP ARG2 CDH15 ABCC4 NR1H3 ABCB1 FYN VWF OCLN SLC5A7 SLC1A5 TPI1 TJP1 ABCG2 FLT4 NR1I3
SLCO1B1 RXRA SLC6A2 ABCB4 ABCG1 PAK1 FGFR1 SLC8A1 ARSH CLDN5 ABCC1 HSPA8 NR1H4 SDC2 EPOR SULT2A1 ANGPT1 BCAT1 C5AR1 CTNNB1 STAT6 THBS1 RPS6KB1 ABCA1 GRIN2B
SRC
